Organism: Drosophila melanogaster
Source: Gene Ontology annotations
Aspect: molecular function
Evidence codes: ISS sequence or structural similarity

Genes annotated directly (1):
- Marc (Mitochondrial amidoxime reducing component): enables, ISS

Further genes annotated to more specific terms (1):
Cbs

GO term: nitrite reductase activity
Catalysis of the reaction: nitrite + acceptor = product(s) of nitrate reduction + reduced acceptor.
Identifier: GO:0098809
Parent terms: is a oxidoreductase activity, acting on other nitrogenous compounds as donors
Child terms with annotated genes: nitrite reductase (NO-forming) activity (2)
